Organism: Rattus norvegicus
Source: Rat Genome Database disease ontology annotations
Evidence codes: ISO sequence orthology

Genes annotated directly (1):
- Tctn2 (tectonic family member 2): ISO from OMIM; ISO from ClinVar PMID:16199547

Disease: Joubert syndrome 24
A Joubert syndrome characterized by delayed psychomotor development and molar tooth sign on brain MRI that has material basis in homozygous mutation in the TCTN2 gene on chromosome 12q24.
Identifier: DOID:0110993
Synonyms: JBTS24
Parent terms: is a Joubert syndrome
